GO term: positive regulation of type I interferon production
Species: Bos taurus
Database: Gene Ontology annotations
Description: Any process that activates or increases the frequency, rate, or extent of type I interferon production. Type I interferons include the interferon-alpha, beta, delta, episilon, zeta, kappa, tau, and omega gene families.
Identifier: GO:0032481
Synonyms: positive regulation of type I IFN production; up regulation of type I interferon production; up-regulation of type I interferon production; upregulation of type I interferon production
Parent terms: is a positive regulation of cytokine production; is a regulation of type I interferon production
Regulates: positively regulates type I interferon production
Child terms with annotated genes: positive regulation of interferon-alpha production (20); positive regulation of interferon-beta production (24)
Aspect: biological process
Evidence codes: IBA biological aspect of ancestor; IEA electronic annotation; ISS sequence or structural similarity

Genes annotated directly (11):
- CGAS (cyclic GMP-AMP synthase): involved in, ISS; IBA; IEA
- GAPDH (glyceraldehyde-3-phosphate dehydrogenase): involved in, ISS; IEA
- GARIN5A (golgi associated RAB2 interactor 5A): involved in, ISS
- IKBKE (inhibitor of nuclear factor kappa B kinase subunit epsilon): involved in, IBA; IEA
- IRF1 (interferon regulatory factor 1): involved in, IEA; ISS
- IRF3 (interferon regulatory factor 3): involved in, ISS
- IRF5 (interferon regulatory factor 5): involved in, IEA; ISS
- PQBP1 (polyglutamine binding protein 1): involved in, ISS
- STING1 (stimulator of interferon response cGAMP interactor 1): involved in, IEA; ISS; IBA
- TICAM1 (TIR domain containing adaptor molecule 1): involved in, IEA; IBA
- TICAM2 (TIR domain containing adaptor molecule 2): involved in, IBA

Genes annotated directly: involved in, IEA (14):
G3BP1 SYK TRIM15 UAP1 IRAK1 IRF7 TRIM28 PBLD GSK3B TBK1 PLCG2 TRAF6 DHX58 TRAF3IP3

Further genes annotated to more specific terms (26):
- CHUK (component of inhibitor of nuclear factor kappa B kinase complex)
- DHX36 (DEAH-box helicase 36)
- DHX9 (DExH-box helicase 9)
- HMGB1 (high mobility group box 1)
- HMGB2 (high mobility group box 2)
- HSP90AA1 (heat shock protein 90 alpha family class A member 1)
- HSPD1 (heat shock protein family D (Hsp60) member 1)
- IFIH1 (interferon induced with helicase C domain 1)
- ISG15 (ISG15 ubiquitin like modifier)
- MAVS (mitochondrial antiviral signaling protein)
- MMP12 (matrix metallopeptidase 12)
- NMB (neuromedin B)
- NMBR (neuromedin B receptor)
- POLR3A (RNA polymerase III subunit A)
- POLR3C (RNA polymerase III subunit C)
- POLR3D (RNA polymerase III subunit D)
- POLR3F (RNA polymerase III subunit F)
- PTPN22 (protein tyrosine phosphatase non-receptor type 22)
- RIGI (RNA sensor RIG-I)
- SETD2 (SET domain containing 2, histone lysine methyltransferase)
- TLR3 (toll like receptor 3)
- TLR7 (toll like receptor 7)
- TLR8 (toll like receptor 8)
- TLR9 (toll like receptor 9)
- TRIM56 (tripartite motif containing 56)
- TRIM65 (tripartite motif containing 65)
